Set: GOMF_GLUTATHIONE_PEROXIDASE_ACTIVITY
Species: Mus musculus
Database: MSigDB 2026.2.Mm, GO molecular function
Description: glutathione peroxidase activity
Exact source: GO:0004602

Members (29):
Alox5ap, Cp, Gpx1, Gpx2, Gpx3, Gpx4, Gpx5, Gpx6, Gpx7, Gpx8, Gsta1, Gsta2, Gsta3, Gsta5, Gstk1, Gstm5, Gstm7, Gstp1, Gstp2, Gstp3, Gstt1, Gstt2, Ltc4s, Mgst1, Mgst2,
Mgst3, Prdx6, Prdx6b, Ptges
